positive regulation of transcription elongation from RNA polymerase II promoter (GO:0032968)
Drosophila melanogaster, FlyEnrichr library GO Biological Process 2018

Set type: genes annotated to a Gene Ontology biological process

Genes (18):
Atu, Cdk12, Cdk9, Cf2, CG10887, CG6220, dre4, EloA, EloC, fs(1)h, Hand, hyx, Mef2, Sbf, Spt6, Su(Tpl), TfIIFbeta, trx
